TG(24:1(15Z)/18:1(11Z)/20:2n6)
Homo sapiens, Harmonizome dataset HMDB Metabolites of Enzymes

Link: http://www.hmdb.ca/metabolites/HMDB52064
Set type: metabolite
Association: protein-metabolite associations by manual literature curation
Measurement: association by literature curation

Genes (34):
- LIPF (lipase F, gastric type)
- MTTP (microsomal triglyceride transfer protein)
- PNLIPRP1 (pancreatic lipase related protein 1)
- CD36 (CD36 molecule (CD36 blood group))
- APOA5 (apolipoprotein A5)
- PLB1 (phospholipase B1)
- LIPE (lipase E, hormone sensitive type)
- APOE (apolipoprotein E)
- PNPLA3 (patatin like domain 3, 1-acylglycerol-3-phosphate O-acyltransferase)
- PNLIPRP2 (pancreatic lipase related protein 2 (gene/pseudogene))
- PNLIP (pancreatic lipase)
- MGLL (monoglyceride lipase)
- APOB (apolipoprotein B)
- CPT2 (carnitine palmitoyltransferase 2)
- PNPLA4 (patatin like domain 4, phospholipase and triacylglycerol lipase)
- CETP (cholesteryl ester transfer protein)
- CPT1A (carnitine palmitoyltransferase 1A)
- P4HB (prolyl 4-hydroxylase subunit beta)
- DGAT1 (diacylglycerol O-acyltransferase 1)
- LPL (lipoprotein lipase)
- DGAT2 (diacylglycerol O-acyltransferase 2)
- CEL (carboxyl ester lipase)
- APOC3 (apolipoprotein C3)
- CES1 (carboxylesterase 1)
- LIPG (lipase G, endothelial type)
- CPT1B (carnitine palmitoyltransferase 1B)
- APOA1 (apolipoprotein A1)
- APOA4 (apolipoprotein A4)
- MOGAT1 (monoacylglycerol O-acyltransferase 1)
- LIPA (lipase A, lysosomal acid type)
- SLC27A1 (solute carrier family 27 member 1)
- MOGAT3 (monoacylglycerol O-acyltransferase 3)
- LIPC (lipase C, hepatic type)
- MOGAT2 (monoacylglycerol O-acyltransferase 2)
